temperature homeostasis
Xenopus tropicalis, Gene Ontology annotations

A homeostatic process in which an organism modulates its internal body temperature.

Identifier: GO:0001659
Synonyms: thermoregulation
Parent terms: is a multicellular organismal-level homeostasis
Child terms with annotated genes: heat generation (1); adaptive thermogenesis (4)
Aspect: biological process
Evidence codes: IBA biological aspect of ancestor; ISS sequence or structural similarity

Genes annotated directly (2):
- foxo1 (forkhead box O1): acts upstream of or within, ISS PMID:22510882
- hcrt (hypocretin (orexin) neuropeptide precursor): involved in, IBA

Further genes annotated to more specific terms (5):
- il1b (interleukin 1 beta)
- pm20d1 (peptidase M20 domain containing 1)
- ucp1 (uncoupling protein 1)
- ucp2 (uncoupling protein 2 (mitochondrial, proton carrier))
- ucp3 (uncoupling protein 3 (mitochondrial, proton carrier))
